Organism: Caenorhabditis elegans
Source: WormEnrichr library GO Biological Process AutoRIF Predicted zscore
Set type: genes predicted for the term from their co-expression with genes already linked to it

Genes (200):
ubq-1, C49F5.6, efl-1, F23D12.2, cyk-4, lin-53, gld-3, sgo-1, mei-1, Y24F12A.1, pold-1, rad-51, orc-5, rnr-1, sup-17, mbtr-1, ceh-83, hcp-1, hcf-1, mcm-7, rnh-2, snpc-4, mes-4, dpl-1, icp-1,
skp-1, T19H12.2, spat-1, meg-3, rif-1.1, hrpf-2, mcm-4, zen-4, mcm-3, meg-4, R05G9.3, tost-1, pcn-1, ced-9, mip-2, ctf-4, scc-1, Y106G6H.6, pole-1, F10E9.3, meg-2, ints-7, npp-5, C50B6.3, ran-1,
Y14H12B.2, set-24, dscc-1, gfl-1, T07F8.4, mdt-8, tbb-1, mrg-1, D1007.8, attf-2, F14H3.5, rpa-1, swsn-6, lsd-1, ari-1.4, apr-1, cfp-1, fzy-1, eri-1, ulp-2, npp-10, drsh-1, Y119C1A.1, hira-1, emb-5,
F13A7.14, isw-1, top-2, lin-54, dsb-2, mis-12, ifet-1, wapl-1, hel-1, K09E3.7, daf-18, dnsn-1, F26G5.1, rcor-1, npp-18, tim-1, sumv-1, F26A1.1, swsn-2.2, tba-1, swsn-7, eelo-1, npp-8, psf-3, cdk-1,
patr-1, kle-2, T09B9.1, mcm-10, F09G2.8, mcm-6, trcs-2, ztf-8, sna-2, W03C9.2, mre-11, crn-1, nyn-2, lin-65, bath-42, orc-1, ced-4, tbp-1, gon-4, C02B10.4, jmjd-2, C08F8.3, rpb-3, cdl-1, act-2,
vps-39, T24D1.2, npp-19, pqn-59, wee-1.3, ccep-97, set-21, F14D7.2, zipt-2.4, meg-1, vrk-1, lex-1, ergo-1, B0205.1, tsp-12, ndc-80, cmt-1, F48A11.4, B0205.9, citk-2, mlh-1, mig-5, C47E8.4, unc-59, D2030.8,
capg-2, orc-4, citk-1, let-49, sut-6, dsh-2, nasp-2, Y37E11AL.3, fsn-1, C50F2.2, pola-1, chk-1, F46B6.5, brf-1, F40F8.11, rpa-2, wdr-5.1, hcp-6, cyb-1, orc-3, ani-1, cdc-5L, glp-1, bub-3, cdc-25.1,
rtfo-1, rae-1, lin-35, ung-1, xpo-1, pri-1, ubr-5, ced-2, hsr-9, dnj-23, ska-1, jhdm-1, plk-1, rfc-3, fem-3, pig-1, otub-4, mcm-2, lag-1, dut-1, pcmd-1, mes-1, spt-16, ssup-72, F41G3.6

Gene list: protein localization to chromatin (GO:0071168)
